progressive familial intrahepatic cholestasis 2
Danio rerio, Alliance of Genome Resources disease annotations

A progressive familial intrahepatic cholestasis characterized by autosomal recessive inheritance that has material basis in mutation in the ABCB11 gene on chromosome 2q31.

Identifier: DOID:0070222
Synonyms: BSEP deficiency; PFIC2; progressive familial intrahepatic cholestasis type 2
Parent terms: is a autosomal recessive disease; is a progressive familial intrahepatic cholestasis
Evidence codes: IEA electronic annotation; TAS traceable author statement

Associated genes (2):
- abcb11a (ATP binding cassette subfamily B member 11a): implicated via orthology, IEA based on ABCB11 (Hsa)
- abcb11b (ATP binding cassette subfamily B member 11b): implicated, TAS (ci200) PMID:29091294 | implicated via orthology, IEA based on ABCB11 (Hsa)
